# keratinocyte - Skin

Organism: Homo sapiens
Source: Enrichr library HuBMAP ASCTplusB augmented 2022
Set type: marker genes of a cell type
Resource: https://hubmapconsortium.github.io/ccf-asct-reporter/

Genes (104):
- BPIFC (BPI fold containing family C)
- HJURP (Holliday junction recognition protein)
- NCAPG (non-SMC condensin I complex subunit G)
- FOXM1 (forkhead box M1)
- KIF14 (kinesin family member 14)
- OXA1L (OXA1L mitochondrial inner membrane insertase)
- ESPL1 (extra spindle pole bodies like 1, separase)
- DDB2 (damage specific DNA binding protein 2)
- CDCA2 (cell division cycle associated 2)
- THEM5 (thioesterase superfamily member 5)
- KIF23 (kinesin family member 23)
- ASPM (assembly factor for spindle microtubules)
- FANCI (FA complementation group I)
- KIF2C (kinesin family member 2C)
- KRT2 (keratin 2)
- DDB1 (damage specific DNA binding protein 1)
- GTSE1 (G2 and S-phase expressed 1)
- AKT2 (AKT serine/threonine kinase 2)
- CEP55 (centrosomal protein 55)
- BUB1 (BUB1 mitotic checkpoint serine/threonine kinase)
- HMMR (hyaluronan mediated motility receptor)
- CIT (citron rho-interacting serine/threonine kinase)
- NCAPG2 (non-SMC condensin II complex subunit G2)
- KPLCE (KPRP N-terminal and LCE C-terminal like protein)
- CDCA8 (cell division cycle associated 8)
- PRR11 (proline rich 11)
- SPAG5 (sperm associated antigen 5)
- MCM10 (minichromosome maintenance 10 replication initiation factor)
- KIFC1 (kinesin family member C1)
- DLGAP5 (DLG associated protein 5)
- ANLN (anillin, actin binding protein)
- PLK4 (polo like kinase 4)
- SHCBP1 (SHC binding and spindle associated 1)
- CASP14 (caspase 14)
- NEK2 (NIMA related kinase 2)
- LY6G6C (lymphocyte antigen 6 family member G6C)
- SLURP1 (secreted LY6/PLAUR domain containing 1)
- WASF2 (WASP family member 2)
- KIF11 (kinesin family member 11)
- CENPE (centromere protein E)
- BUB1B (BUB1 mitotic checkpoint serine/threonine kinase B)
- KHNYN (KH and NYN domain containing)
- NUF2 (NUF2 component of NDC80 kinetochore complex)
- STIL (STIL centriolar assembly protein)
- EIF2D (eukaryotic translation initiation factor 2D)
- LIPM (lipase family member M)
- CDK1 (cyclin dependent kinase 1)
- LORICRIN (loricrin cornified envelope precursor protein)
- LCE2B (late cornified envelope 2B)
- TGM3 (transglutaminase 3)
- QARS
- MELK (maternal embryonic leucine zipper kinase)
- TPX2 (TPX2 microtubule nucleation factor)
- TICRR (TOPBP1 interacting checkpoint and replication regulator)
- SF3B3 (splicing factor 3b subunit 3)
- KIF4A (kinesin family member 4A)
- LCE1A (late cornified envelope 1A)
- ARHGAP11A (Rho GTPase activating protein 11A)
- KIF15 (kinesin family member 15)
- PCBP2 (poly(rC) binding protein 2)
- LCE6A (late cornified envelope 6A)
- BRCA1 (BRCA1 DNA repair associated)
- CPSF7 (cleavage and polyadenylation specific factor 7)
- KRT1 (keratin 1)
- KNL1 (kinetochore scaffold 1)
- ERCC6L (ERCC excision repair 6 like DNA helicase)
- SERPINB12 (serpin family B member 12)
- DTL (denticleless E3 ubiquitin protein ligase adapter)
- DSC1 (desmocollin 1)
- AADACL2 (arylacetamide deacetylase like 2)
- CENPI (centromere protein I)
- DHDDS (dehydrodolichyl diphosphate synthase subunit)
- MKI67 (marker of proliferation Ki-67)
- CCNA2 (cyclin A2)
- DHFR (dihydrofolate reductase)
- PRC1 (protein regulator of cytokinesis 1)
- RRM2 (ribonucleotide reductase regulatory subunit M2)
- TP53 (tumor protein p53)
- IQGAP3 (IQ motif containing GTPase activating protein 3)
- LCE1C (late cornified envelope 1C)
- LMNB1 (lamin B1)
- KRT10 (keratin 10)
- NMT1 (N-myristoyltransferase 1)
- ZDHHC5 (zDHHC palmitoyltransferase 5)
- RAB5B (RAB5B, member RAS oncogene family)
- UHRF1 (ubiquitin like with PHD and ring finger domains 1)
- KRT78 (keratin 78)
- TTK (TTK protein kinase)
- CKAP2L (cytoskeleton associated protein 2L)
- CENPF (centromere protein F)
- LCE2D (late cornified envelope 2D)
- MMS19 (MMS19 cytosolic iron-sulfur assembly component)
- KIF20A (kinesin family member 20A)
- SKA3 (spindle and kinetochore associated complex subunit 3)
- SERPINA12 (serpin family A member 12)
- TOP2A (DNA topoisomerase II alpha)
- LCE1B (late cornified envelope 1B)
- LCE2C (late cornified envelope 2C)
- VPS4A (vacuolar protein sorting 4 homolog A)
- POLQ (DNA polymerase theta)
- MAVS (mitochondrial antiviral signaling protein)
- BRD2 (bromodomain containing 2)
- CCNB2 (cyclin B2)
- CS (citrate synthase)
